Organism: Mus musculus
Source: Alliance of Genome Resources curated wild-type expression
Aspect: anatomical structure
Further genes annotated only to more specific terms: 450

Genes expressed here (21):
- Adamts9 (ADAM metallopeptidase with thrombospondin type 1 motif 9): (TS23, RNA in situ) PMID:15939373
- Arf6 (ARF GTPase 6): (TS21, RNA in situ) PMID:21069828
- Bsg (basigin): (TS21, RNA in situ) PMID:9639355
- Egr1 (early growth response 1): (TS19, RNA in situ) PMID:7609158
- Foxa1 (forkhead box A1): (TS20, RNA in situ) PMID:8187630
- Foxa2 (forkhead box A2): (TS20, RNA in situ) PMID:8187630
- Hoxb7 (homeobox B7): (TS22, RNA in situ) PMID:1983116; (TS20, RNA in situ) PMID:1983116
- Isl1 (ISL1 transcription factor, LIM/homeodomain): (TS17, immunohistochemistry) PMID:23601687
- Kdr (kinase insert domain protein receptor): (TS20, RNA in situ) PMID:8423988
- Nkx2-5 (NK2 homeobox 5): (TS17, immunohistochemistry) PMID:23601687; (TS21, immunohistochemistry) PMID:23601687; 1 more
- Nkx3-2 (NK3 homeobox 2): (TS17, RNA in situ) PMID:11523821; (TS21, RNA in situ) PMID:10944221; 3 more
- Notch2 (notch 2): (TS21, RNA in situ) PMID:15882997
- Notch3 (notch 3): (TS21, RNA in situ) PMID:15882997
- Tcf21 (transcription factor 21): (TS21, knock-in reporter) PMID:10944221
- Tlx1 (T cell leukemia, homeobox 1): (TS17, RNA in situ) PMID:10822272; (TS20, knock-in reporter) PMID:11356032; 18 more
- Uty (ubiquitously transcribed tetratricopeptide repeat containing, Y-linked): (TS19, RT-PCR) PMID:8944031
- Vhl (von Hippel-Lindau tumor suppressor): (TS21, RNA in situ) PMID:8521303
- Vrk1 (vaccinia related kinase 1): (TS21, RT-PCR) PMID:12782311
- Vrk2 (vaccinia related kinase 2): (TS21, RT-PCR) PMID:12782311
- Vrk3 (vaccinia related kinase 3): (TS21, RT-PCR) PMID:12782311
- Wt1 (WT1 transcription factor): (TS19, RNA in situ) PMID:10822272; (TS19, RNA in situ) PMID:8117616; 3 more

Structure: dorsal mesogastrium
Identifier: EMAPA:17025
Parent terms: part of stomach mesentery
Child terms with annotated genes: spleen primordium (459)
